BATF2 (basic leucine zipper ATF-like transcription factor 2)
Homo sapiens, ChEA3 tissue library, adipose

Content: genes co-expressed with the factor in samples of this tissue

Co-expressed genes (300):
RP11-386M24.4 RPL37P23 RP1-159M24.1 CTC-338M12.13 RP11-176H8.3 RPL14P3 EFHC2 RP11-244J10.1 PPDPFL RLIMP2 DPY19L1P2 ABC13-48559800H2.1 SHISA7 ZFP2 HFM1 FTH1P20 HEY2 TIPIN NEURL1 AC006014.8 CEACAM3 PIPSL RP11-475C16.1 DPF1 TNRC18P1
HSP90AB3P CFHR1 RP11-402K9.1 A2ML1 RP11-73B2.6 NRBF2P3 RABEPK KLHL4 CHST6 PTGDR TMEM17 ATXN7L2 CH507-9B2.9 RP13-104F24.3 POLR2J4 DMC1 NEDD8-MDP1 TMEM186 ASTE1 ALKBH2 CYP4F11 GS1-114I9.3 FAM149A TRIML2 EEF1A1P6
ARG2 TTC39A RPS23P8 RP11-452N17.1 TIFA MACROD2 ZNF792 GCOM1 EEF1AKMT3 TIMM8A ZNF71 PGF CARD16 CRACR2A TBC1D10C AC093616.4 FN3K TUBB2BP1 HERC2P4 CHRNA7 PHETA1 ANAPC10 TRMT6 PPOX SIX3
DUOX1 TOR4A CRADD CMC1 ADCY10P1 ZNF566 HCST LA16C-306E5.2 INTS10 LCMT1 NPM1P14 RBM38 RASSF9 TMTC4 ZNF444 THEM4 CMTM7 ZNF253 TPM3P9 RGPD8 CDK5RAP1 SFMBT2 CHST15 RP11-507K12.1 GALE
CDCA3 ZFP30 RAB11FIP4 CLDN18 ZCCHC9 RNASEK-C17orf49 CCDC9 ZNF419 TESPA1 HES7 C17orf58 RPS7P4 KAT14 FAM53C BCORL1 MAD1L1 HNRNPUL2-BSCL2 LL22NC03-80A10.6 GOLPH3L CDK8 TAPBPL SLC4A1 DCAF12 HS3ST1 DPPA4
PEX3 VCF1 AC004386.4 ZNF561 MCOLN3 TRIM25 RP11-154D6.2 DNM1 EPM2A YJU2B GCA PPM1F STARD10 CCDC152 RHBDD1 POLR1F TMEM203 POLR2H RPL36A-HNRNPH2 MCM8 SFXN2 AVEN TM2D1 WDR20 ZCCHC8
LINC02210 TAF12 PRKRIP1 SETDB2 USP16 GABPB1 CARD10 NME7 RYR3 ANKMY2 SNX11 YTHDF1 SLITRK2 ANKEF1 CDC23 TMEM38B SIRT5 SPATA6 DNAJC18 LGALSL CXXC1 HECTD2 CEP89 SLC45A4 MICU3
ING1 NABP2 CTCF TBXAS1 NAA35 ANAPC11 CYTH2 FAUP1 H3C8 ANGEL1 USP30 VPS36 ZNF345 TBL1X UBALD2 SHQ1 NFXL1 CH17-5A7.1 NFATC2IP SLC49A4 SLC35H1 TRIM14 ZNF385D RUBCN ZNF44
TBC1D13 IFT122 RNF144B NUP62 GRIPAP1 CBL ZNF382 TGFBRAP1 AP5B1 POMT2 LMLN IRF3 CRNKL1 COA8 TBC1D5 CHD8 UBR2 SFT2D1 UNKL SLC12A9 SLC37A4 RP11-111M22.2 CBFB RP11-705C15.2 KIFBP
IPO11 RGS3 GSTM4 ZNF844 LRRC37A16P BMPR1A ABCF3 NRGN PPP2R2A NOL11 TMCC3 NEMF ATAD3C CREB3 MARK2 GFRA1 NEDD4L SNRPB2 WBP1L MLYCD ZC3H18 MMRN1 H2BC6 ZNF318 BMP6
ACOT9 FDX1 MTMR3 ZNF430 EMILIN2 SPRING1 LACTB NPRL3 FRMD3 RGS16 PCDHGA12 SCMH1 EXOC2 FBXW2 RET CERS5 KNOP1 H2AX NOL8 NSA2 PAAF1 HFE EEIG2 RAB11FIP1P1 BKGD
SLC25A37 ZNF766 FADD CTC1 RGMA IFRD2 UEVLD ERO1B C12orf57 MYO10 SEC11A NOP56 PIK3CD DNAJB6 ACAD9 MYD88 GIMAP1 RBBP7 DPP9 ZNF740 C1QTNF6 MTIF2 IRF9 GGA1 TRAF3
